Signature: Leukemia_Rodriguez04_05genes
Species: Homo sapiens
Database: GeneSigDB
Description: Table 6 NF-kB genes associated with high level of p-IkBa  expression
Tissue: Leukemia
Study organism: Human
Platform: Custom cDNA Array
Source paper: PMID 15501956, Table61

Genes (5):
FAF1 IGF1 IRAK1 PAWR TNFSF13B
